sensitive to myxothiazol
Schizosaccharomyces pombe, PomBase single-locus phenotype annotations

A phenotype observed in the vegetative growth phase of the life cycle in which cells show increased sensitivity to myxothiazol. Cells stop growing (and may die) at a concentration of myxothiazol that allows wild type cells to grow.

Identifier: FYPO:0005885
Synonyms: hypersensitive to myxothiazol; sensitive to MXT; sensitive to myxothiazol during vegetative growth
Parent terms: is a increased sensitivity to chemical during vegetative growth

Genes whose perturbation gives this phenotype (2):
- trx2 (thioredoxin Trx2): trx2delta (deletion, cell growth assay) PMID:27005325
- sod2 (manganese superoxide dismutase): sod2delta (deletion, cell growth assay) PMID:27005325
